microRNA set: XY body
Species: Homo sapiens
Database: miEAA, miRPathDB GO Cellular component mature

microRNAs (3):
hsa-miR-101-3p, hsa-miR-5000-5p, hsa-miR-5700
